Organism: Homo sapiens
Source: Harmonizome dataset GO Biological Process Annotations
Set type: biological process
Association: gene-biological process associations from curated gene annotations
Measurement: association by literature curation

Genes (8):
ADAMTS3, ADGRA2, CCBE1, CD63, DAB2IP, HRG, MYO1C, XDH

Set: regulation of vascular endothelial growth factor signaling pathway
Any process that modulates the frequency, rate or extent of vascular endothelial growth factor signaling pathway. (Gene Ontology, GO_1900746)
Link: http://amigo.geneontology.org/amigo/term/GO:1900746
